Set: bhlhe41
Organism: Homo sapiens
Source: Harmonizome dataset GeneRIF Biological Term Annotations
Set type: biological term
Association: gene-biological term associations from literature-supported statements describing functions of genes
Measurement: association by literature curation
basic helix-loop-helix family, member e41. This gene encodes a basic helix-loop-helix protein expressed in various tissues. The encoded protein can interact with ARNTL or compete for E-box binding sites in the promoter of PER1 and repress CLOCK/ARNTL's transactivation of PER1. This gene is believed to be involved in the control of circadian rhythm and cell differentiation. Defects in this gene are associated with the short sleep phenotype. [provided by RefSeq, Feb 2014] (NCBI Entrez Gene Database, 79365)

Genes (3):
MLH1, BHLHE41, GLI1
